Organism: Homo sapiens
Source: Gene Ontology annotations
Aspect: molecular function
Evidence codes: IEA electronic annotation

Genes annotated directly (1):
- XDH (xanthine dehydrogenase): enables, IEA

GO term: hypoxanthine oxidase activity
Catalysis of the reaction: hypoxanthine + H2O + O2 = xanthine + H2O2.
Identifier: GO:0070675
Parent terms: is a oxidoreductase activity, acting on CH or CH2 groups, oxygen as acceptor
